Gene set: CSK
Organism: Homo sapiens
Source: Enrichr library KEA 2015
Set type: substrates of a kinase
Resource: http://amp.pharm.mssm.edu/Enrichr

Genes (15):
CSK, FGR, FYN, GSN, HCK, LCK, LYN, MAPK15, PECAM1, PTPRC, PXN, RGS16, SLK, SRC, YES1
